microRNA set: SLC22A12
Species: Homo sapiens
Database: miEAA, miRTarBase mature

microRNAs (16):
- hsa-miR-1288-3p
- hsa-miR-1913
- hsa-miR-3189-5p
- hsa-miR-3199
- hsa-miR-324-3p
- hsa-miR-365a-5p
- hsa-miR-365b-5p
- hsa-miR-4758-3p
- hsa-miR-5002-3p
- hsa-miR-5694
- hsa-miR-5699-5p
- hsa-miR-615-5p
- hsa-miR-6793-3p
- hsa-miR-6890-5p
- hsa-miR-7704
- hsa-miR-8052
